# negative regulation of astrocyte differentiation (GO:0048712)

Organism: Mus musculus
Source: miEAA, GO Annotations indirect mature

microRNAs (54):
mmu-let-7a-5p, mmu-let-7b-5p, mmu-let-7c-5p, mmu-miR-103-3p, mmu-miR-1195, mmu-miR-128-3p, mmu-miR-132-3p, mmu-miR-136-5p, mmu-miR-137-3p, mmu-miR-139-5p, mmu-miR-149-5p, mmu-miR-15a-5p, mmu-miR-17-5p, mmu-miR-181a-5p, mmu-miR-186-5p, mmu-miR-1929-5p, mmu-miR-196a-5p, mmu-miR-200c-3p, mmu-miR-218-5p, mmu-miR-219a-5p, mmu-miR-22-3p, mmu-miR-223-3p, mmu-miR-24-3p, mmu-miR-26a-5p, mmu-miR-301b-3p,
mmu-miR-3082-5p, mmu-miR-3089-5p, mmu-miR-3097-5p, mmu-miR-30e-5p, mmu-miR-324-3p, mmu-miR-33-5p, mmu-miR-342-3p, mmu-miR-344d-3p, mmu-miR-344e-3p, mmu-miR-34b-5p, mmu-miR-362-5p, mmu-miR-363-5p, mmu-miR-410-3p, mmu-miR-425-5p, mmu-miR-466f-3p, mmu-miR-466l-3p, mmu-miR-466q, mmu-miR-467f, mmu-miR-5135, mmu-miR-541-5p, mmu-miR-669c-3p, mmu-miR-669f-3p, mmu-miR-6902-3p, mmu-miR-7008-3p, mmu-miR-7026-3p,
mmu-miR-758-3p, mmu-miR-7b-5p, mmu-miR-804, mmu-miR-9-5p
